Sendai virus (strain 6/94): curated Gene Ontology annotations
Source: UniProt-GOA
Evidence codes: ISS sequence or structural similarity

host cell cytoplasm (cellular component, GO:0030430)
- P/V/C (Protein C'): located in, ISS

symbiont-mediated suppression of host JAK-STAT cascade via inhibition of STAT1 activity (biological process, GO:0039563)
- P/V/C: involved in, ISS
